Phenotype: interommatidial cell
Species: Drosophila melanogaster
Database: FlyBase phenotype annotations (phenotypic class, or the anatomical structure affected)
Description: Cell which is part of the boundary between ommatidia.
Identifier: FBbt:00007250
Synonyms: inter-ommatidial cell
Parent terms: is a sensory organ cell; part of retina
Child terms with annotated genes: secondary pigment cell (56); tertiary pigment cell (49)

Genes whose perturbation gives this phenotype (25):
- baz (bazooka): baz<815-8> (pupal stage, somatic clone, increased number) PMID:25725070
- cno (canoe): cno<ΔDIL.GFP> (P-stage) PMID:38323935
- Csk (C-terminal Src kinase): Csk<j1D8> (pupal stage) PMID:15254235
- DCAF12 (DDB1 and CUL4 associated factor 12): DCAF12<Δ1> (P-stage, increased number) PMID:26972874
- ex (expanded): ex<e1> (pupal stage, somatic clone, increased number) PMID:25728696; ex<AP50> (pupal stage, somatic clone, increased number) PMID:25728696
- ft (fat): ft<8> (adult stage, somatic clone) PMID:16996266; ft<8> (pupal stage, somatic clone, increased number) PMID:25728696; ft<G-rv> (pupal stage, somatic clone, increased number) PMID:25728696
- hpo (hippo): hpo<MGH1> (somatic clone, increased number) PMID:25484297; hpo<5.1> (somatic clone, increased number) PMID:25484297; hpo<5.1> (pupal stage, somatic clone, increased number) PMID:25728696; 1 more
- Magi (magi): Magi<ex214> (pupal stage, increased number) PMID:25725070
- Mer (Merlin): Mer<4> (P-stage, increased number, somatic clone - tissue specific) PMID:36285521
- mtm (myotubularin): mtm<null> (P-stage, increased number, somatic clone - tissue specific) PMID:36285521; mtm<ΔN> (P-stage, increased number, somatic clone - tissue specific) PMID:36285521; mtm<ΔC> (P-stage, increased number, somatic clone - tissue specific) PMID:36285521
- N (Notch): N<fa-g> (increased number) PMID:18166433
- Opa1 (Optic atrophy 1): Opa1<f02779> (somatic clone - Minute background) PMID:18193945
- p120ctn (p120 catenin): p120ctn<308> PMID:18166433
- Pi3K21B (Pi3K21B): Pi3K21B<reg.Ubi.GFP> (P-stage) PMID:38640926
- Pten (Phosphatase and tensin homolog): Pten<2L100> (somatic clone) PMID:38640926; Pten<3> (adult stage) PMID:38640926; Pten<2L100> (P-stage) PMID:38640926; 3 more
- RASSF8 (Ras association domain family member 8): RASSF8<6> PMID:19931458; RASSF8<6> (pupal stage, increased number) PMID:25725070
- Ret (Ret oncogene): Ret<GMR.PR> (increased number) PMID:24676055
- rst (roughest): rst<6> (increased number) PMID:18166433
- sav (salvador): sav<2> (P-stage, somatic clone - tissue specific) PMID:32122936
- Schip1 (Schwannomin interacting protein 1): Schip1<49> (P-stage, somatic clone) PMID:26954546
- sdk (sidekick): sdk<MB05054> (pupal stage) PMID:31353315
- trr (trithorax-related): trr<K662X> (pupal stage, somatic clone, increased number) PMID:23459941
- Uba1 (Ubiquitin activating enzyme 1): Uba1<H33> (pupal stage, somatic clone) PMID:18045837
- Vav (Vav guanine nucleotide exchange factor): Vav<2> (pupal stage, increased number) PMID:25813543; Vav<3> (pupal stage, increased number) PMID:25813543
- wts (warts): wts<x1> (pupal stage, increased number) PMID:16341207

Further genes annotated to more specific terms (55):
- Mad (Mothers against dpp)
- dpp (decapentaplegic)
- esg (escargot)
- lace (lace)
- pyd (polychaetoid)
- Cyt-c-d (Cytochrome c distal)
- Rab32 (Rab32)
- RasGAP1 (Ras GTPase activating protein 1)
- Myt1 (Myt1)
- Su(rst)C134
- dsh (dishevelled)
- tkv (thickveins)
- Su(rst)C94
- wg (wingless)
- Ras85D (Ras oncogene at 85D)
- mys (myospheroid)
- alph (alphabet)
- Vang (Van Gogh)
- Sod1 (Superoxide dismutase 1)
- put (punt)
- cln (clown)
- DCTN1-p150 (Dynactin 1, p150 subunit)
- msk (moleskin)
- crb (crumbs)
- Nos (Nitric oxide synthase)
- nmo (nemo)
- Su(rst)B188 (Su(rst)B188)
- Su(rst)B52
- shi (shibire)
- aos (argos)
- ago (archipelago)
- Rap1 (Rap1 GTPase)
- Hsp83 (Heat shock protein 83)
- Delta (delta)
- Chc (Clathrin heavy chain)
- E(rst)B203
- arr (arrow)
- E(rst)D61
- Mod(rst)K35
- Su(rst)E290
- Nhe2 (Na[+]/H[+] hydrogen exchanger 2)
- E(rst)B94 (E(rst)B94)
- E(sina)4 (Enhancer of seven in absentia 4)
- Rho1 (Rho1)
- lz (lozenge)
- ca (claret)
- rb (ruby)
- E(rst)B50
- cm (carmine)
- Mod(rst)E188
- gl (glass)
- rg (rugose)
- Cbl (Cbl proto-oncogene)
- E(rst)K166 (E(rst)K166)
- E(rst)H74
